Relations of Homo sapiens UNC5B in curated interaction databases, through Pathway Commons

UNC5B interacts with ALK (IntAct/BioGRID) [PMID 35384245]; ARF6 (BioGRID) [PMID 34079125]; ATG9A (BioGRID) [PMID 34369648]; B3GAT1 (BioGRID) [PMID 34079125]; BET1 (IntAct/BioGRID) [PMID 29568061]; C11orf52 (BioGRID) [PMID 34079125]; CANX (IntAct/BioGRID) [PMID 29568061]; CAV1 (BioGRID) [PMID 34079125]; CCDC6 (BioGRID) [PMID 32062451]; CDC42 (BioGRID) [PMID 31871319]; CFTR (IntAct) [PMID 36012204]; CIP2A (BioGRID) [PMID 21172653]; DAPK1 (BIND/BioGRID/HPRD) [PMID 15729359, 21172653]; DNAJC5 (BioGRID) [PMID 33957083]; EBAG9 (BioGRID) [PMID 34079125]; ELOVL5 (BioGRID) [PMID 34079125]; EPHA4 (IntAct/BioGRID) [PMID 35384245]; EPHA5 (IntAct/BioGRID) [PMID 35384245]; EPHA7 (IntAct/BioGRID) [PMID 35384245]; EPHA8 (IntAct/BioGRID) [PMID 35384245]; EPHB2 (IntAct/BioGRID) [PMID 35384245]; EPHB6 (IntAct/BioGRID) [PMID 35384245]; FBXO2 (BioGRID) [PMID 33961781]; FGFR1 (IntAct/BioGRID) [PMID 35384245]; FGFR4 (IntAct/BioGRID) [PMID 35384245].
UNC5B interacts with FLOT1 (BioGRID) [PMID 34079125]; FLRT3 (BioGRID) [PMID 21673655]; FLT4 (IntAct/BioGRID) [PMID 35384245]; FSHR (IntAct) [PMID 18469807]; GJA1 (BioGRID) [PMID 34079125]; GJD3 (BioGRID) [PMID 34079125]; HRAS (BioGRID) [PMID 30639242]; IGF1R (IntAct/BioGRID) [PMID 35384245]; INSR (IntAct/BioGRID) [PMID 35384245]; KCNA4 (BioGRID) [PMID 33961781]; KCNJ2 (IntAct) [PMID 32541000]; KCNK3 (IntAct) [PMID 36012204]; KRAS (IntAct/BioGRID) [PMID 30194290, 34079125]; LAMP1 (IntAct/BioGRID) [PMID 29568061, 34079125]; LAMTOR1 (BioGRID) [PMID 34079125]; LRRIQ1 (IntAct/BioGRID) [PMID 28514442, 33961781]; LYN (BioGRID) [PMID 34079125]; MARCKS (BioGRID) [PMID 34079125]; NEO1 (IntAct/DIP) [PMID 18719102]; NRAS (IntAct/BioGRID) [PMID 30194290]; NTN1 (IntAct/DIP) [PMID 18719102, 26190107]; NTRK1 (BioGRID) [PMID 25921289]; NTRK3 (IntAct/BioGRID) [PMID 35384245]; OCLN (BioGRID) [PMID 34079125]; OTULINL (BioGRID) [PMID 31056421].
UNC5B interacts with PARD3 (BioGRID) [PMID 34079125]; PCM1 (BioGRID) [PMID 32062451]; PKHD1 (BioGRID) [PMID 34079125]; PPP2CA (BioGRID) [PMID 21172653]; PPP2R1B (BioGRID) [PMID 21172653]; PTPRA (BioGRID) [PMID 32062451]; RAB35 (BioGRID) [PMID 34079125]; RAB5A (BioGRID) [PMID 34079125]; RAC1 (BioGRID) [PMID 31871319]; RAC3 (BioGRID) [PMID 31871319]; RET (BioGRID) [PMID 32062451]; RHOA (BioGRID) [PMID 31871319]; RHOB (BioGRID) [PMID 34079125]; RHOF (BioGRID) [PMID 31871319]; RHOH (BioGRID) [PMID 31871319]; RHOJ (BioGRID) [PMID 31871319]; RHOQ (BioGRID) [PMID 31871319]; RHOU (BioGRID) [PMID 31871319]; RND1 (BioGRID) [PMID 31871319]; RND2 (BioGRID) [PMID 31871319]; RND3 (BioGRID) [PMID 31871319]; RNF149 (BioGRID) [PMID 33961781]; ROR1 (IntAct/BioGRID) [PMID 35384245]; ROR2 (IntAct/BioGRID) [PMID 35384245]; STX4 (BioGRID) [PMID 34079125].
UNC5B interacts with STX6 (BioGRID) [PMID 34079125]; STX7 (BioGRID) [PMID 34079125]; STYK1 (IntAct/BioGRID) [PMID 35384245]; TGOLN2 (IntAct/BioGRID) [PMID 29568061]; TMEM17 (IntAct/BioGRID) [PMID 26638075]; TMEM216 (IntAct/BioGRID) [PMID 26638075]; TREM2 (BioGRID) [PMID 27477018]; TUBG1 (BioGRID) [PMID 23443559]; ZFPL1 (BioGRID) [PMID 34079125].
UNC5B is in a complex with ADGRL3 (CORUM) [PMID 26235030]; FLRT3 (CORUM) [PMID 26235030].